Organism: Rattus norvegicus
Source: TFLink, small- and large-scale evidence (part 1 of 2)

Targets (6933):
2700097O09Rikl, 2810025M15Rikl, 9030612E09Rikl, A1cf, Aaas, Aacs, Aadat, Aagab, Aak1, Aamp, Aars1, Aars2, Aarsd1, Aatf, Abat, Abca1, Abca2, Abca3, Abca5, Abca6, Abcb10, Abcb11, Abcb1a, Abcb1b, Abcb4,
Abcb5, Abcb6, Abcb8, Abcc2, Abcc3, Abcc4, Abcd2, Abcd3, Abcd4, Abce1, Abcf1, Abcf2, Abcg1, Abcg5, Abcg8, Abhd12, Abhd14a, Abhd14b, Abhd15, Abhd17b, Abhd17c, Abhd2, Abhd4, Abhd5, Abhd6,
Abhd8, Abi1, Abitram, Abl1, Abl2, Ablim3, Abraxas1, Abt1, Abtb1, Abtb3, Acaa2, Acacb, Acad10, Acad11, Acad8, Acad9, Acadl, Acadm, Acads, Acadsb, Acadvl, Acap2, Acap3, Acat2, Acbd4,
Acbd5, Acbd6, Acd, Acer2, Acer3, Ackr5, Acly, Acmsd, Acnat2, Aco1, Aco2, Acot12, Acot2, Acot3, Acot4, Acot5, Acot7, Acot8, Acox1, Acox3, Acp2, Acp3, Acsf2, Acsf3, Acsl1,
Acsl5, Acsm1, Acsm2, Acsm3, Acsm5, Acss3, Actmap, Actn2, Actn4, Actr10, Actr1a, Actr1b, Actr2, Actr3, Actr8, Acvr1b, Acvr1c, Acvr2a, Acvr2b, Acy1, Acy3, Ada, Adam11, Adam15, Adam17,
Adam7, Adam9, Adamts10, Adamts14, Adamts3, Adamtsl3, Adamtsl4, Adamtsl5, Adar, Adat1, Adat2, Adck1, Adck2, Adcy10, Adcy5, Adcy6, Adcy9, Add1, Adgra3, Adgrb2, Adgrl1, Adh1c, Adh5, Adh6, Adk,
Adnp, Adora2b, Adpgk, Adprs, Adra1a, Adrb2, Adrm1, Adsl, Adss1, Adtrp, Aen, Afdn, Aff1, Aff4, Afg2a, Afg3l1, Afg3l2, Afm, Afmid, Aga, Agbl5, Ager, Agfg1, Agl, Agmo,
Ago1, Ago4, Agpat1, Agpat2, Agpat3, Agpat5, Agps, Agrn, Agt, Agtr1, Agxt, Agxt2, Ahctf1, Ahcy, Ahcyl1, Ahcyl2, Ahsa1, Ahsa2, Aida, Aifm1, Aig1, Aimp1, Aip, Airim, Ajap1,
Ajuba, Ak2, Ak3, Ak4, Ak6, Akap10, Akap11, Akap13, Akap17a, Akap17b, Akap8l, Akap9, Akip1, Akirin1, Akirin2, Akna, Akr1a1, Akr1c13, Akr1c19, Akr1d1, Akr7a2, Akr7a3, Akt1s1, Aktip, Alad,
Alas1, Alb, Albfm1, Alcam, Aldh16a1, Aldh1a2, Aldh1l2, Aldh2, Aldh3a2, Aldh3b1, Aldh5a1, Aldh6a1, Aldh7a1, Alg10, Alg11, Alg12, Alg14, Alg3, Alg5, Alg8, Alg9, Alkbh1, Alkbh2, Alkbh3, Alkbh4,
Alkbh5, Alkbh7, Alkbh8, Alms1, Alox12, Aloxe3, Alpk1, Alpl, Als2, Amacr, Ambp, Ambra1, Amd1, Amdhd1, Amdhd2, Amer1, Amfr, Amigo1, Amigo2, Ammecr1l, Amn, Amn1, Amotl1, Amotl2, Ampd2,
Amt, Amy1, Amz2, Anapc10, Anapc13, Anapc2, Anapc4, Anapc5, Angel1, Angptl2, Angptl3, Angptl4, Angptl6, Angptl8, Ankef1, Ankfy1, Ankh, Ankhd1, Ankib1, Ankle2, Ankra2, Ankrd12, Ankrd13b, Ankrd13c, Ankrd13d,
Ankrd16, Ankrd26, Ankrd29, Ankrd33b, Ankrd39, Ankrd40, Ankrd44, Ankrd49, Ankrd50, Ankrd52, Ankrd54, Ankrd55, Anks1a, Anks3, Ano1, Ano2, Ano6, Anp32a, Anp32b, Anp32e, Anpep, Antkmt, Antxr2, Anxa6, Anxa8,
Aopep, Aox1, Ap1ar, Ap1b1, Ap1s1, Ap1s2, Ap2a1, Ap2s1, Ap3b1, Ap3d1, Ap3m1, Ap3s1, Ap4b1, Ap4e1, Ap4m1, Ap4s1, Ap5b1, Ap5m1, Ap5s1, Apaf1, Apba1, Apba3, Apbb3, Apcs, Apeh,
Apex1, Aph1a, Api5, Aplf, Aplp1, Apmap, Apoa1, Apoa2, Apoa4, Apoa5, Apob, Apoc1, Apoc2, Apoc3, Apoc4, Apoe, Apof, Apoh, Apol3l1, Apom, Apon, Apoo, Apool, App, Appbp2,
Appl2, Aprt, Aqp11, Aqp8, Araf, Arap2, Arb2a, Arc, Arcn1, Areg, Arel1, Arf3, Arf4, Arf5, Arf6, Arfgap1, Arfgap2, Arfgap3, Arfgef1, Arfgef2, Arfip1, Arfrp1, Arg2, Arglu1, Arhgap1,
Arhgap11a, Arhgap12, Arhgap17, Arhgap24, Arhgap26, Arhgap28, Arhgap29, Arhgap33, Arhgap35, Arhgap39, Arhgap44, Arhgap5, Arhgap8, Arhgdia, Arhgef10l, Arhgef11, Arhgef12, Arhgef16, Arhgef19, Arhgef26, Arhgef3, Arhgef39, Arhgef7, Arid1a, Arid1b,
Arid2, Arid3a, Arid3b, Arid4a, Arid5a, Arih1, Arih2, Arl1, Arl16, Arl2bp, Arl4a, Arl4d, Arl5a, Arl5b, Arl6ip1, Arl6ip6, Arl8a, Arl8b, Armc1, Armc10, Armc2, Armc5, Armc6, Armc7, Armc8,
Armcx3, Armh1, Arnt, Arpc1a, Arpc2, Arpc4, Arpc5l, Arrb2, Arrdc1, Arsk, Arsl, Art3, Art4, Arv1, As3mt, Asah1, Asap3, Asb13, Asb15, Asb3, Asb4, Asb7, Asb8, Ascc3, Asf1a,
Asgr2, Ash1l, Asic5, Asl, Asmtl, Aspdh, Aspg, Asph, Asphd1, Aspscr1, Asrgl1, Ass1, Asxl1, Atad1, Atad2, Atad2b, Atad3a, Atad5, Ate1, Atf2, Atf4, Atf6, Atf7, Atg10, Atg101,
Atg12, Atg16l1, Atg16l2, Atg2a, Atg3, Atg4b, Atic, Atl1, Atl2, Atl3, Atm, Atosa, Atosb, Atp10d, Atp11a, Atp13a1, Atp13a3, Atp13a4, Atp1b1, Atp1b2, Atp2a2, Atp2b1, Atp5f1a, Atp5f1b, Atp5f1c,
Atp5f1d, Atp5f1e, Atp5mc2, Atp5mc3, Atp5me, Atp5mf, Atp5mg, Atp5pf, Atp5po, Atp6v0a1, Atp6v0b, Atp6v0d1, Atp6v0e1, Atp6v0e2, Atp6v1a, Atp6v1b2, Atp6v1c1, Atp6v1d, Atp6v1e1, Atp6v1e2, Atp6v1g1, Atp6v1g2, Atp6v1h, Atp7a, Atp7b,
Atp9b, Atpaf1, Atpaf2, Atr, Atraid, Atrn, Atxn2, Atxn3, Atxn7, Atxn7l1, Atxn7l2, Atxn7l3, Atxn7l3b, Auh, Aup1, Avl9, Avpi1, Awat2, Azgp1, Azi2, Azin1, B3galnt1, B3galnt2, B3galt6, B3gat3,
B4galt1, B4galt5, B4galt6, B4galt7, B630019K06Rikl, B9d2, Baat, Babam1, Babam2, Bace2, Bad, Bag1, Bag2, Bag3, Bag4, Bag6, Baiap2, Baiap2l1, Bambi, Banp, Bard1, Bax, Baz1b, Bbof1, Bbox1,
Bbs2, Bbs4, Bbs5, Bbs9, Bcap29, Bcar1, Bcar3, Bcas2, Bcat1, Bcat2, Bccip, Bckdha, Bckdhb, Bckdk, Bcl2l1, Bcl2l11, Bcl2l13, Bcl2l2, Bcl3, Bcl6, Bcl6b, Bcl7a, Bcl9l, Bco1, Bcor,
Bcr, Bcs1l, Bdh2, Bdp1, Becn1, Bet1l, Bfar, Bhlhe40, Bhmt, Bhmt2, Bicc1, Bicd2, Bicdl1, Bicdl2, Bin1, Bin3, Birc3, Birc5, Birc6, Blm, Blmh, Bloc1s1, Bloc1s2, Bloc1s4, Bloc1s5,
Bltp2, Bltp3a, Bltp3b, Blzf1, Bmal1, Bmf, Bmp1, Bmp7, Bmper, Bmpr2, Bms1, Bnip2, Bnip3, Bnip3l, Bod1, Bod1l1, Bola2, Bola3, Bop1, Bora, Borcs5, Borcs7, Borcs8, Bphl, Bpnt1,
Bptf, Brap, Brca1, Brca2, Brcc3, Brd1, Brd10, Brd4, Brd7, Brd8, Bri3, Brinp3, Brix1, Brk1, Brme1, Brms1l, Brox, Brpf1, Brpf3, Brwd3, Bscl2, Bsdc1, Bsg, Bst2, Btaf1,
Btbd10, Btbd16, Btbd6, Btd, Btf3, Btf3l4, Btg1, Btg2, Btg3, Bub1b, Bub3, Bud13, Bud23, Bud31, Bysl, C10h16orf90, C10h17orf100, C10h17orf58, C10h17orf78, C10h1orf35, C10h5orf15, C12h12orf43, C13h1orf116, C13h1orf226, C13h2orf76,
C15h14orf119, C15h8orf58, C17h6orf52, C18h18orf63, C19h16orf46, C19h16orf86, C19h16orf95, C19h1orf198, C1galt1, C1galt1c1, C1h10orf143, C1h11orf58, C1h19orf81, C1qbp, C1qtnf6, C1r, C1rl, C1s, C20h6orf136, C2cd2l, C2cd3, C2h1orf56, C2h3orf80, C2h4orf46, C2h5orf22,
C3, C3h9orf78, C4bpa, C4bpb, C4h2orf42, C4h2orf68, C5, C5ar2, C5h1orf122, C5h1orf159, C5h1orf174, C5h1orf210, C5h9orf43, C7h22orf23, C8a, C8b, C8h11orf52, C8h11orf65, C8h11orf71, C8h15orf61, C8h3orf62, C9, C9h2orf69, C9h6orf132, Ca14,
Ca2, Ca5a, Ca8, Caap1, Cabin1, Cables2, Cabyr, Cacfd1, Cacna1b, Cacnb1, Cacng2, Cactin, Cacybp, Cad, Cadps2, Cald1, Calm1, Calm2, Calm3, Calr, Calr3, Calu, Camk1, Camk2n2, Camkk1,
Camlg, Camsap1, Camsap2, Camsap3, Camta1, Camta2, Cand1, Cant1, Canx, Cap1, Capn1, Capn12, Capn15, Capn5, Capn7, Caprin1, Caps2, Capza1, Capza2, Card10, Card19, Card6, Carhsp1, Carm1, Carmil1,
Carnmt1, Cars2, Casc3, Casd1, Cask, Caskin1, Caskin2, Casp3, Casp7, Casp8ap2, Casp9, Cast, Castor1, Castor2, Casz1, Cat, Catsperd, Cav2, Cbfa2t2, Cbfa2t3, Cbfb, Cbl, Cblb, Cblc, Cbll1,
Cbln3, Cbr4, Cbx3, Cbx5, Cbx7, Cbx8, Cby1, Cc2d1a, Cc2d1b, Ccar2, Ccdc107, Ccdc112, Ccdc117, Ccdc12, Ccdc122, Ccdc126, Ccdc127, Ccdc138, Ccdc14, Ccdc141, Ccdc148, Ccdc149, Ccdc150, Ccdc163, Ccdc167,
Ccdc170, Ccdc174, Ccdc181, Ccdc182, Ccdc191, Ccdc22, Ccdc25, Ccdc3, Ccdc38, Ccdc43, Ccdc47, Ccdc50, Ccdc59, Ccdc6, Ccdc61, Ccdc62, Ccdc66, Ccdc68, Ccdc71, Ccdc71l, Ccdc82, Ccdc86, Ccdc88c, Ccdc91, Ccdc92b,
Ccdc93, Ccdc97, Ccdc9b, Ccl27, Ccl9, Ccm2, Ccn1, Ccna2, Ccnb1, Ccnc, Ccnd1, Ccnd3, Ccne2, Ccng2, Ccni, Ccnk, Ccnl2, Ccno, Ccnq, Ccnt1, Ccnt2, Ccny, Ccnyl1, Ccpg1, Ccs,
Ccsap, Ccser2, Cct2, Cct3, Cct4, Cct5, Cct6b, Cct7, Ccz1, Cd14, Cd164, Cd1d1, Cd276, Cd2ap, Cd2bp2, Cd300a, Cd36l1, Cd4, Cd47, Cd59b, Cd63, Cd81, Cd82, Cdadc1, Cdan1,
Cdc123, Cdc16, Cdc20, Cdc25a, Cdc34, Cdc37, Cdc37l1, Cdc40, Cdc42, Cdc42bpa, Cdc42bpb, Cdc42ep2, Cdc42ep3, Cdc42ep4, Cdc45, Cdc50a, Cdc6, Cdc73, Cdca2, Cdca3, Cdca4, Cdca5, Cdca7, Cdca8, Cdcp2,
Cdh1, Cdh15, Cdh2, Cdin1, Cdip1, Cdipt, Cdk10, Cdk11b, Cdk12, Cdk13, Cdk17, Cdk19, Cdk2ap1, Cdk2ap2, Cdk5, Cdk5r1, Cdk5rap1, Cdk5rap2, Cdk5rap3, Cdk6, Cdk7, Cdk9, Cdkal1, Cdkl1, Cdkl2,
Cdkl4, Cdkn1a, Cdkn1b, Cdkn2aip, Cdkn2b, Cdnf, Cdo1, Cdon, Cdpf1, Cdr2, Cdr2l, Cds2, Cdt1, Cdv3, Ceacam20, Cebpa, Cebpb, Cebpd, Cebpg, Cebpz, Cecr2, Cemip, Cemip2, Cenpa, Cenpb,
Cenpi, Cenpl, Cenpt, Cenpu, Cenpv, Cenpw, Cep104, Cep112, Cep120, Cep131, Cep135, Cep15, Cep19, Cep290, Cep295, Cep350, Cep41, Cep43, Cep44, Cep55, Cep57, Cep57l1, Cep63, Cep76, Cep78,
Cep85, Cep95, Cept1, Cers2, Cers6, Cert1, Ces1c, Ces1d, Ces1f, Ces2e, Ces2h, Ces2i, Cetn2, Cfap119, Cfap126, Cfap184, Cfap20, Cfap210, Cfap298, Cfap410, Cfap52, Cfap96, Cfap97, Cfap99, Cfb,
Cfd, Cfdp1, Cfh, Cfhr1, Cfhr2l1, Cfi, Cfl1, Cfl2, Cggbp1, Cgn, Cgnl1, Cgref1, Cgrrf1, Chac1, Chac2, Chaf1a, Chaf1b, Chchd1, Chchd2l2, Chchd3, Chchd4, Chchd5, Chct1, Chd1l, Chd2,
Chd3, Chd4, Chd6, Chd8, Chdh, Chek1, Chek2, Cherp, Chfr, Chic2, Chka, Chkb, Chmp1a, Chmp1b2, Chmp2a, Chmp3, Chmp4b, Chmp5, Chmp6, Chmp7, Chn2, Chordc1, Chp1, Chpf, Chpt1,
Chrac1, Chrd, Chrnb2, Chst2, Chst8, Chtf8, Chtop, Chuk, Churc1, Ciao1, Ciao2a, Ciao2b, Ciao3, Ciapin1, Cib2, Cib4, Cibar1, Cic, Cideb, Cilk1, Cilp2, Cimip3, Cimip5, Cinp, Cipc,
Ciroz, Cirsr, Cisd2, Cisd3, Cish, Cited1, Cited2, Ciz1, Ckap4, Cks1b, Cks2, Clasp1, Clasp2, Clasrp, Clba1, Clcn1, Clcn3, Clcn4, Clcn7, Cldn1, Cldn14, Cldn3, Cldnd1, Clec14a, Clec16a,
Clec2g, Clgn, Clhc1, Clk2, Clk3, Clmb, Clmn, Clns1a, Clp1, Clpb, Clpp, Clptm1, Clptm1l, Clpx, Clstn3, Clta, Cltc, Clu, Cluh, Clybl, Cmas, Cmbl, Cmc1, Cmip, Cmpk1,
Cmtm6, Cmtm8, Cmtr1, Cmtr2, Cmya5, Cnbp, Cndp2, Cnep1r1, Cnih1, Cnih4, Cnn3, Cnnm2, Cnnm3, Cnot1, Cnot11, Cnot2, Cnot4, Cnot6l, Cnot7, Cnot8, Cnot9, Cnppd1, Cnpy2, Cnpy3, Cnpy4,
Cntrob, Coa4, Coa5, Coa6, Cobll1, Cog1, Cog2, Cog3, Cog4, Cog6, Cog7, Cog8, Col23a1, Col26a1, Col27a1, Col5a1, Colgalt1, Colgalt2, Commd10, Commd3, Commd4, Commd7, Commd9, Comp, Comtd1,
Cop1, Copa, Copb1, Cope, Copg1, Copg2, Coprs, Cops2, Cops4, Cops5, Cops6, Cops7a, Cops7b, Cops8, Cops9, Coq10b, Coq2, Coq4, Coq5, Coq7, Coq8a, Coq9, Coro1c, Coro6, Cotl1,
Cox10, Cox15, Cox16, Cox17, Cox19, Cox20, Cox4i1, Cox5a, Cox5b, Cox6a1, Cox6b2, Cox7a2l, Cox7b, Cox7c, Cox8a, Coxfa4l3, Cp, Cpa2, Cpb2, Cped1, Cplane2, Cpm, Cpn1, Cpn2, Cpne8,
Cpox, Cpq, Cps1, Cpsf1, Cpsf2, Cpsf3, Cpsf7, Cpt1a, Cpt2, Cptp, Cpz, Cr1l, Cramp1, Crat, Crb3, Crbn, Creb3, Creb3l1, Creb3l3, Crebbp, Crebl2, Creg1, Creld1, Creld2, Crem,
Crim1, Cript, Crk, Crkl, Crlf2, Crls1, Crnkl1, Crocc, Crot, Crp, Crppa, Crtc1, Crtc2, Crtc3, Cry1, Cryab, Cryz, Cryzl1, Csad, Csdc2, Csf2ra, Csgalnact2, Csk, Csnk1a1, Csnk1d,
Csnk1g2, Csnk2a2, Csprs, Csrnp1, Csrnp2, Csrp1, Cstb, Cstf1, Cstf2t, Ctbp1, Ctbs, Ctcf, Ctdnep1, Ctdsp1, Ctdsp2, Ctf1, Ctnna2, Ctnnbip1, Ctnnbl1, Ctnnd1, Ctns, Ctps1, Ctsa, Ctsc, Ctsd,
Ctsh, Ctsk, Ctsl, Ctu2, Ctxn1, Cuedc2, Cul1, Cul2, Cul3, Cul4a, Cul5, Cul9, Cuta, Cux1, Cwc15, Cwc25, Cwc27, Cwf19l1, Cwf19l2, Cx3cl1, Cxcl1, Cxcl10, Cxcl11, Cxcl12, Cxcl9,
Cxcr4, Cxxc1, Cyb561d2, Cyb5a, Cyb5d1, Cyb5d2, Cyb5r3, Cyb5r4, Cybc1, Cycs, Cyfip1, Cyp1a1, Cyp20a1, Cyp24a1, Cyp26a1, Cyp27a1, Cyp2a1, Cyp2b2, Cyp2b3, Cyp2c13, Cyp2c22, Cyp2c23, Cyp2c6, Cyp2d2, Cyp2d3,
Cyp2e1, Cyp2j10, Cyp2r1, Cyp2u1, Cyp39a1, Cyp3a18, Cyp3a23-3a1, Cyp3a9, Cyp4a1, Cyp4a3, Cyp4a8, Cyp4f1, Cyp4f17, Cyp4f39, Cyp4f4, Cyp4f40, Cyp4f5, Cyp4f6, Cyp4v3, Cyp51, Cyp7a1, Cyp8b1, Cyth1, Cyth2, Czib,
Daam1, Dab1, Dact1, Dact2, Dad1, Dagla, Dalrd3, Dap, Dap3, Dapk1, Dapk2, Dapk3, Dars2, Daxx, Dazap1, Dazap2, Dbi, Dbil5, Dbnl, Dbp, Dcaf10, Dcaf11, Dcaf13, Dcaf17, Dcaf4,
Dcaf5, Dcaf6, Dcaf7, Dcaf8, Dcakd, Dcbld1, Dcbld2, Dcdc2a, Dchs1, Dck, Dclk1, Dclk2, Dclre1a, Dclre1b, Dcp1b, Dcph1, Dcps, Dcst1, Dctn2, Dctn5, Dctn6, Dctpp1, Dcun1d3, Dcun1d4, Dcun1d5,
Dcxr, Ddah2, Ddb1, Ddb2, Ddhd1, Ddi2, Ddias, Ddit3, Ddit4, Ddost, Ddt, Ddx1, Ddx10, Ddx17, Ddx18, Ddx19a, Ddx19b, Ddx20, Ddx21, Ddx23, Ddx24, Ddx27, Ddx28, Ddx31, Ddx39a,
Ddx39b, Ddx3x, Ddx3y, Ddx41, Ddx42, Ddx46, Ddx49, Ddx5, Ddx51, Ddx52, Ddx54, Ddx55, Ddx59, Ddx6, Deaf1, Decr1, Degs1, Degs2, Dennd10, Dennd11, Dennd1b, Dennd2a, Dennd2d, Dennd3, Dennd6a,
Dennd6b, Denr, Depdc1, Depdc5, Depdc7, Depp1, Deptor, Dera, Derl1, Desi2, Dexi, Dffa, Dffb, Dgat1, Dgat2, Dgcr2, Dgka, Dgke, Dgkq, Dgkz, Dglucy, Dguok, Dhcr24, Dhdds, Dhdh,
Dhrs1, Dhrs11, Dhrs4, Dhrs7, Dhrs7b, Dhrsx, Dhtkd1, Dhx16, Dhx33, Dhx34, Dhx35, Dhx36, Dhx8, Dhx9, Diablo, Diaph1, Dio1, Dip2a, Dip2b, Dipk1a, Dipk2a, Diras1, Disc1, Dkc1, Dkk4,
Dlat, Dlc1, Dld, Dlg1, Dlg3, Dll3, Dlst, Dlx4, Dmac1, Dmac2l, Dmap1, Dmd, Dmgdh, Dmwd, Dmxl1, Dmxl2, Dnaaf1, Dnaaf19, Dnaaf5, Dnaaf9, Dnah2, Dnah9, Dnai1, Dnai2, Dnai4,
Dnai7, Dnaja1, Dnaja2, Dnaja3, Dnajb12, Dnajb14, Dnajb2, Dnajb4, Dnajb5, Dnajb9, Dnajc1, Dnajc10, Dnajc11, Dnajc12, Dnajc13, Dnajc14, Dnajc15, Dnajc16, Dnajc17, Dnajc18, Dnajc19, Dnajc2, Dnajc22, Dnajc25, Dnajc28,
Dnajc3, Dnajc30, Dnajc5, Dnajc8, Dnali1, Dnase1l1, Dnase2b, Dnhd1, Dnm1, Dnm1l, Dnm2, Dnmbp, Dnmt3b, Dnpep, Dnph1, Dnttip1, Dnttip2, Dock1, Dock3, Dock5, Dock7, Dock8, Dock9, Dohh, Dok4,
Dolpp1, Donson, Dop1a, Dop1b, Dorip1, Dot1l, Dpcd, Dpf2, Dpf3, Dph1, Dph3, Dph5, Dph6, Dph7, Dpm1, Dpm3, Dpp4, Dpp8, Dpp9, Dpy19l1, Dpy19l3, Dpy19l4, Dpy30, Dpyd, Dpys,
Dpysl2, Dpysl5, Dram1, Dram2, Drc3, Drc8, Drc9, Drd4, Drg1, Drg2, Drosha, Dscc1, Dsg2, Dsp, Dstn, Dstyk, Dtd1, Dtl, Dtnb, Dtnbp1, Dtwd2, Dtx2, Dtx3l, Dus1l, Dus2,
Dus4l, Dusp1, Dusp10, Dusp12, Dusp15, Dusp19, Dusp2, Dusp22, Dusp23, Dusp3, Dusp4, Dusp5, Dusp6, Dusp7, Dusp8, Dvl1, Dvl2, Dvl3, Dxo, Dym, Dync1h1, Dync1i2, Dync1li2, Dync2i1, Dynll1,
Dynll2, Dynlrb1, Dynlt2, Dynlt3, Dyrk2, Dysf, Dzip1, Dzip1l, E2f3, E2f4, E2f6, E2f7, E2f8, Eapp, Ears2, Ebp, Ebpl, Ecd, Ece1, Ech1, Echdc1, Echdc2, Echdc3, Eci1, Eci2,
Ecm1, Ecpas, Ect2, Edar, Edc3, Edc4, Edem1, Edem2, Edem3, Ednra, Edrf1, Eef1a1, Eef1akmt4, Eef1b2, Eef1e1, Eef1g, Eef2, Eef2k, Eef2kmt, Eefsec, Eeig2, Eepd1, Efcab11, Efcab14, Efemp2,
Efhd2, Efl1, Efna1, Efnb1, Efnb2, Efr3a, Eftud2, Egfr, Egln2, Egr2, Ehbp1l1, Ehd1, Ehd3, Ehd4, Ehhadh, Ehmt1, Ehmt2, Eif1, Eif1a, Eif1ad, Eif1b, Eif2a, Eif2ak1, Eif2ak3, Eif2ak4,
Eif2b1, Eif2b3, Eif2b4, Eif2b5, Eif2d, Eif2s1, Eif2s2, Eif2s3y, Eif3a, Eif3b, Eif3c, Eif3d, Eif3e, Eif3f, Eif3g, Eif3j, Eif3m, Eif4a1, Eif4a2, Eif4e, Eif4ebp3, Eif4enif1, Eif4g1, Eif4g2, Eif4h,
Eif5, Eif6, Elac1, Elf2, Elf3, Elk4, Ell, Elmo3, Elmod3, Eloa, Elob, Eloc, Elovl1, Elovl2, Elp1, Elp3, Emb, Emc10, Emc2, Emc3, Emc4, Emc6, Emc7, Emc8, Eme2,
Emg1, Eml2, Eml3, Eml6, Emp2, Emsy, Enah, Enc1, Endov, Eng, Engase, Enho, Enkd1, Enkur, Eno1, Eno4, Enpp1, Enpp4, Entpd4, Entpd8, Entr1, Eny2, Eogt, Ep300, Ep400,
Epas1, Epb41l1, Epc1, Epc2, Epcam, Epg5, Epha1, Epha7, Ephb3, Ephb4, Ephx1, Ephx2, Epm2aip1, Epn1, Eprs1, Eps15, Eps15l1, Erbb2, Erbb3, Erc1, Ercc1, Ercc2, Ercc4, Ercc5, Ercc6,
Ercc8, Erf, Erg28, Ergic2, Ergic3, Erh, Eri1, Eri2, Eri3, Erich1, Erlec1, Erlin1, Ermard, Ermp1, Ern1, Ero1a, Erp29, Erp44, Errfi1, Esam, Esd, Esf1, Esr1, Esr2, Esrp2,
Esrra, Ess2, Esyt2, Etf1, Etfb, Etfbkmt, Etfdh, Ethe1, Etnk1, Etnk2, Etnppl, Ets1, Ets2, Etv3, Etv5, Etv6, Eva1a, Eva1c, Evi5l, Ewsr1, Exd1, Exoc3, Exoc3l4, Exoc4, Exoc5,
Exoc6, Exoc6b, Exosc1, Exosc10, Exosc3, Exosc4, Exosc5, Exosc6, Exosc7, Exosc8, Exosc9, Ext1, Ext2, Extl1, Extl2, Eya3, F10, F11, F11r, F12, F13b, F2, F3, F5, F8,
F9, Faap100, Fabp1, Fabp12, Fabp2, Fabp3, Fabp5, Fabp7, Fadd, Fads2, Fads3, Fads6, Faf2, Fah, Fahd1, Fahd2a, Fam107b, Fam110a, Fam110c, Fam111a, Fam117b, Fam120a, Fam120b, Fam124a, Fam13a,
Fam13b, Fam149b1, Fam151b, Fam162a, Fam168a, Fam174a, Fam177a1, Fam193a, Fam199x, Fam204a, Fam20c, Fam216a, Fam217b, Fam219a, Fam220a, Fam221b, Fam222a, Fam227b, Fam228b, Fam241a, Fam32a, Fam43a, Fam50a, Fam53a, Fam53b,
Fam72a, Fam76b, Fam89a, Fam89b, Fam8a1, Fam98a, Fan1, Fance, Fancg, Fancm, Farp2, Fars2, Farsb, Fasn, Fastk, Fastkd1, Fastkd2, Fastkd3, Faul1, Faxdc2, Fbf1, Fbh1, Fbln1, Fbp1, Fbxl12,
Fbxl13, Fbxl17, Fbxl17l1, Fbxl19, Fbxl20, Fbxl21, Fbxl3, Fbxl4, Fbxl5, Fbxl8, Fbxo10, Fbxo2, Fbxo22, Fbxo28, Fbxo3, Fbxo30, Fbxo31, Fbxo36, Fbxo4, Fbxo42, Fbxo44, Fbxo45, Fbxo46, Fbxo5, Fbxo7,
Fbxo8, Fbxo9, Fbxw11, Fbxw2, Fbxw4, Fbxw5, Fbxw8, Fbxw9, Fcgr1a, Fcho2, Fchsd1, Fcsk, Fdft1, Fdps, Fdx1, Fdx2, Fdxacb1, Fdxr, Fech, Fem1a, Fem1b, Fem1c, Fen1, Fetub, Fez2,
Fezf1, Fga, Fgb, Fgd2, Fgd3, Fgd6, Fgf1, Fgf21, Fgf22, Fgfr2, Fgfr3, Fgfr4, Fgg, Fggy, Fgl1, Fhad1, Fhip1a, Fhip1b, Fhip2a, Fhip2b, Fhl2, Fhl3, Fhod1, Fhod3, Ficd,
Fig4, Fign, Fignl1, Fip1l1, Fitm2, Fkbp14, Fkbp1a, Fkbp2, Fkbp3, Fkbp4, Fkbp7, Fkbp8, Fkbp9, Flad1, Flcn, Flii, Flot1, Flt3lg, Flvcr1, Flvcr2, Flywch1, Fmc1, Fmo1, Fmo3, Fmo4,
Fmo5, Fmr1, Fn1, Fndc5, Fnip2, Fos, Fosl1, Fosl2, Foxa1, Foxa2, Foxa3, Foxc1, Foxd2, Foxk1, Foxk2, Foxm1, Foxn3, Foxo3, Foxo4, Foxo6, Foxred1, Foxs1, Fpgt, Frat2, Frg1,
Frmd5, Frmd6, Frs3, Fsd1l, Fsip1, Fstl1, Fstl3, Ftcd, Ftl1, Fto, Ftsj1, Fubp1, Fubp3, Fundc1, Fundc2, Furin, Fus, Fut1, Fut7, Fuz, Fxr2, Fxyd1, Fxyd6, Fyb1, Fyco1,
Fyn, Fzd1, Fzd3, Fzd4, Fzd5, Fzd6, Fzd7, Fzr1, G0s2, G3bp1, G3bp2, G6pc1, G6pc3, Gaa, Gab1, Gabarap, Gabarapl1, Gabarapl2, Gabbr1, Gabpb1, Gadd45a, Gadd45b, Gadd45g, Gak, Gale,
Galk1, Galk2, Galm, Galns, Galnt10, Galnt11, Galnt14, Gamt, Gan, Ganc, Gapdh, Gapvd1, Gar1, Garin5a, Gart, Gas1, Gas2l1, Gata3, Gata4, Gatad1, Gatad2a, Gatb, Gba2, Gbe1, Gbf1,
Gbp5, Gbp7, Gbx2, Gca, Gcat, Gcc2, Gcdh, Gcfc2, Gcgr, Gch1, Gchfr, Gck, Gckr, Gclc, Gclm, Gcn1, Gcnt2, Gda, Gdap2, Gde1, Gdf15, Gdf2, Gdi1, Gdi2, Gdpd1,
Gdpd3, Gdpd4, Gem, Gemin2, Gemin4, Gemin5, Gemin6, Gemin7, Gen1, Get4, Gfap, Gfm1, Gfm2, Gfod1, Gfod2, Gfus, Gga3, Ggcx, Ggnbp2, Ggps1, Ghdc, Ghitm, Ghr, Gid4, Gid8,
Gin1, Gins2, Gins3, Gins4, Gipc1, Gipc3, Git2, Gjb1, Gjb2, Gk, Gkap1, Gkn3, Gla, Glb1l, Glb1l2, Glcci1, Gle1, Gli1, Gli4, Glis2, Glmn, Glo1, Glrx, Glrx2, Glrx3,
Gls, Glt8d1, Gltp, Gltpd2, Glud1, Glyat, Gm2a, Gmcl1, Gmds, Gmeb2, Gmnn, Gmppa, Gmppb, Gmpr2, Gna13, Gna14, Gnai2, Gnaq, Gnas, Gnb1l, Gnb2, Gnb5, Gne, Gng13, Gng5,
Gngt1, Gngt2, Gnl1, Gnpat, Gnpda2, Gnpnat1, Gnptg, Golga1, Golga4, Golga7, Golgb1, Golm1, Golph3, Golph3l, Gon4l, Gopc, Gorasp1, Gorasp2, Gosr2, Got1, Gpaa1, Gpalpp1, Gpam, Gpat2, Gpat3,
Gpat4, Gpatch1, Gpatch2, Gpatch2l, Gpatch3, Gpatch4, Gpbp1, Gpc4, Gpcpd1, Gpd1l, Gphra, Gpi, Gpkow, Gpld1, Gpn3, Gpr107, Gpr108, Gpr132, Gpr137, Gpr137b, Gpr146, Gpr153, Gpr157, Gpr180, Gpr25,
Gpr3, Gpr39, Gprc5c, Gps1, Gpsm3, Gpt, Gpt2, Gpx1, Gpx4, Gramd1c, Gramd2b, Grb14, Grb7, Greb1l, Grem2, Grhpr, Grik2, Grin1, Grin2d, Gripap1, Grk4, Grk5, Grk6, Grm2, Grm8,
Grn, Grpel1, Grpel2, Grsf1, Grtp1, Gsap, Gsdmd, Gsk3b, Gskip, Gsr, Gss, Gsta4, Gsta5, Gstk1, Gstm1, Gstm2, Gstm4, Gstm7, Gsto1, Gsto2, Gstp3, Gstt1, Gstt3, Gstz1, Gtf2a1,
Gtf2a2, Gtf2b, Gtf2e1, Gtf2e2, Gtf2f2, Gtf2h1, Gtf2h2, Gtf2h4, Gtf2h5, Gtf2i, Gtf3a, Gtf3c1, Gtf3c2, Gtf3c3, Gtf3c4, Gtf3c6, Gtpbp10, Gtpbp2, Gtpbp3, Gtpbp4, Gtse1, Gucd1, Gucy2c, Guf1, Gusb,
Gyg1, Gypc, Gys1, Gys2, Gzf1, H1f1, H1f10, H1f4, H2ac12, H2ac18, H2ac21, H2ac4, H2az1, H2az2, H3c15, H3f3b, H4c2, H6pd, Haao, Habp2, Hacd2, Hace1, Hacl1, Hadha, Hagh,
Hal, Hand2, Hao1, Hao2, Hapstr1, Harbi1, Hars1, Hars2, Haspin, Hat1, Haus3, Haus4, Haus5, Haus6, Haus7, Haus8, Hax1, Hbegf, Hbp1, Hbs1l, Hcar2, Hccs, Hcfc1r1, Hcn2, Hcn3,
Hdac1, Hdac2, Hdac4, Hdac7, Hdc, Hdgf, Hdgfl2, Hdhd2, Hdhd3, Hdhd5, Hdip1, Hdlbp, Heatr3, Heatr4, Heatr5a, Hebp1, Hectd1, Hectd2, Hectd3, Helb, Helq, Helz, Helz2, Hemk2, Herc1,
Herc2, Herc3, Herpud1, Herpud2, Hes1, Hes6, Hexa, Hexb, Hexd, Hexim1, Hexim2, Hey1, Hey2, Heyl, Hgd, Hgfac, Hgs, Hhex, Hhipl1, Hibadh, Hibch, Hic1, Hic2, Hif1a, Hif1an,
Higd1a, Higd2a, Hikeshi, Hint2, Hint3, Hip1, Hip1r, Hipk1, Hipk2, Hipk3, Hira, Hirip3, Hist1h2bq, Hivep3, Hjv, Hlx, Hmces, Hmg20b, Hmgb2, Hmgcr, Hmgn2-ps4, Hmgn3, Hmgn5, Hmmr, Hmox1,
Hmox2, Hmx2, Hnf1a, Hnf1b, Hnrnpa0, Hnrnpa1, Hnrnpa3, Hnrnpc, Hnrnpd, Hnrnpdl, Hnrnpf, Hnrnph1, Hnrnph3, Hnrnpk, Hnrnpl, Hnrnpll, Hnrnpu, Hnrnpul1, Hnrnpul2, Hoga1, Homer1, Homer2, Homer3, Hook1, Hoxb8,
Hoxc10, Hoxc5, Hoxd1, Hoxd9, Hp1bp3, Hpd, Hpdl, Hpn, Hps1, Hps4, Hps5, Hps6, Hpx, Hrct1, Hrg, Hrh3, Hrob, Hs1bp3, Hs3st1, Hs6st1, Hsbp1, Hscb, Hsd17b1, Hsd17b11, Hsd17b12,
Hsd17b13, Hsd17b6, Hsd17b8, Hsd3b7, Hsdl2, Hsf1, Hsf2, Hsf2bp, Hsf4, Hsp90ab1, Hsp90b1, Hspa13, Hspa14, Hspa1a, Hspa1b, Hspa1l, Hspa2, Hspa4, Hspa4l, Hspa5, Hspa8, Hspa9, Hspb2, Hspb8, Hspbap1,
Hspbp1, Hspd1, Hspe1, Hsph1, Htatsf1, Htra1, Htra2, Hyal2, Hyal5, Hyi, Hykk, Hyou1, Iah1, Icam1, Icam5, Ice1, Ice2, Id2, Id3, Id4, Ide, Idh3b, Idh3g, Idnk, Ids,
Idua, Ier3, Iffo2, Ifi27l2a, Ifih1, Ifitm1, Ifnar1, Ifngr1, Ifngr2, Ifrd1, Ifrd2, Ift140, Ift20, Ift25, Ift27, Ift38, Ift43, Ift46, Ift57, Ift70b, Ift74, Ift80, Ift88, Iftap, Igf1,
Igf1r, Igf2bp3, Igf2r, Igfals, Igfbp1, Igfbp4, Igfbp7, Ighmbp2, Igsf11, Igsf5, Igsf9, Igtp, Ihh, Ik, Ikbip, Ikbkb, Ikzf4, Ikzf5, Il13ra1-ps1, Il15ra, Il17b, Il17rb, Il17rc, Il17rd, Il18bp,
Il1r1, Il1rap, Il20ra, Il33, Il3ra, Il4r, Il6r, Il6st, Ildr1, Ildr2, Ilf2, Ilk, Ilkap, Ilrun, Immt, Imp4, Impa2, Impact, Impdh2, Inava, Ing2, Ing3, Ing4, Ing5, Inhbb,
Inhbe, Inip, Inka1, Ino80e, Inpp1, Inpp4a, Inpp5a, Inpp5b, Inpp5e, Inpp5f, Inpp5k, Inppl1, Insig1, Insm2, Insr, Ints10, Ints11, Ints14, Ints15, Ints2, Ints3, Ints4, Ints5, Ints6, Ints7,
Ints8, Ints9, Ip6k2, Ipmk, Ipo13, Ipo5, Ipo7, Ipo9, Ippk, Iqcc, Iqch, Iqgap3, Iqub, Irag1, Irak1, Irak2, Irak3, Ireb2, Irf2bp1, Irf2bp2, Irf2bpl, Irf3, Irf6, Irgq, Irs1,
Irs2, Irs3, Irx5, Isca1, Isca2, Iscu, Isg20l2, Ism2, Isoc2a, Isoc2b, Ist1, Isy1, Itfg1, Itfg2, Itga10, Itga2b, Itga4, Itga8, Itga9, Itgav, Itgb1, Itgb1bp1, Itgb3, Itih1, Itih2,
Itih3, Itih4, Itm2b, Itm2c, Itpk1, Itpkc, Itpr1, Itpr3, Itprid2, Ivns1abp, Izumo1, Izumo4, Jade1, Jade2, Jagn1, Jak3, Jam3, Jarid2, Jcad, Jdp2, Jmjd1c, Jmjd4, Jmjd6, Jmy, Josd1,
Josd2, Jpt2, Jrk, Jrkl, Jtb, Jun, Junb, Jund, Jup, Kank2, Kansl3, Kars1, Kat14, Kat2a, Kat6a, Kat8, Katnb1, Katnip, Kbtbd2, Kbtbd4, Kbtbd6, Kcna7, Kcnj11, Kcnk2, Kctd11,
Kctd13, Kctd18, Kctd19, Kctd3, Kctd5, Kctd6, Kctd7, Kctd9, Kdelr1, Kdelr2, Kdm1a, Kdm1b, Kdm2a, Kdm3a, Kdm4d, Kdm5a, Kdm5b, Kdm5c, Kdm6a, Kdsr, Keap1, Kgd4, Khk, Khnyn, Khsrp,
Kiaa0825, Kiaa1191, Kiaa1549, Kics2, Kif11, Kif13a, Kif13b, Kif15, Kif16b, Kif1b, Kif1c, Kif20a, Kif24, Kif26a, Kif3b, Kif3c, Kif5a, Kifap3, Kifc1, Kifc2, Kin, Kirrel1, Kitlg, Klc4, Klf11,
Klf12, Klf15, Klf16, Klf3, Klf4, Klf5, Klf6, Klf9, Klhdc10, Klhdc2, Klhdc3, Klhdc4, Klhdc7a, Klhdc8a, Klhl11, Klhl2, Klhl21, Klhl22, Klhl25, Klhl28, Klhl42, Klhl8, Klhl9, Klkb1, Kmo,
Kmt2b, Kmt2c, Kmt2e, Kmt5c, Kntc1, Kpna3, Kpna4, Krabd3, Krcc1, Kri1, Krit1, Krr1, Krt18, Krt8, Krtap10-10l1, Krtap10-2, Krtap12-2, Krtcap2, Ksr1, Kyat3, L2hgdh, L3hypdh, L3mbtl2, Lacc1, Lactb2,
Lamc1, Lamp1, Lamtor2, Lamtor3, Lamtor4, Lamtor5, Lap3, Laptm4a, Large1, Large2, Larp1, Larp1b, Larp7, Lars1, Lars2, Lasp1, Lbp, Lclat1, Lcmt1, Lcn2, Ldah, Ldb1, Ldha, Ldlrap1, Leap2,
Lect2, Lekr1, Lemd3, Lenep, Leng1, Leng8, Leo1, Leprotl1, Letm1, Letm2, Letmd1, Lgals8, Lgalsl, Lgi2, Lgmn, Lhfpl6, Lhfpl7, Lhpp, Lhx2, Lhx3, Lhx8, Lias, Liat1, Lifr, Lig1,
Lig3, Lima1, Limd1, Limd2, Limk1, Limk2, Lims1, Lims2, Lin37, Lin52, Lin7c, Lingo4, Lipc, Lipt1, Lipt2, Llgl1, Llgl2, Lman1, Lman2, Lmbr1l, Lmbrd1, Lmcd1, Lmf1, Lmf2, Lmln,
Lmna, Lmntd1, Lmntd2, Lmo4, Lmtk2, Lmx1b, Lnx2, LOC100362981, LOC100363782, LOC100365958, LOC100910554, LOC100912365, LOC102555635, LOC103691092, LOC362863, LOC500712, LOC501233, LOC680222, Lonp1, Lonrf1, Loxl1, Loxl4, Lpar1, Lpar2, Lpar6,
Lpcat3, Lpcat4, Lpgat1, Lpin2, Lrba, Lrch1, Lrch3, Lrch4, Lrif1, Lrig2, Lrig3, Lrp1, Lrp11, Lrp3, Lrp6, Lrpap1, Lrpprc, Lrrc1, Lrrc14, Lrrc20, Lrrc27, Lrrc29, Lrrc30, Lrrc40, Lrrc42,
Lrrc45, Lrrc46, Lrrc49, Lrrc58, Lrrc59, Lrrc61, Lrrc73, Lrrc75b, Lrrc8a, Lrrc8e, Lrrfip1, Lrrfip2, Lrriq3, Lrsam1, Lrwd1, Lsg1, Lsm1, Lsm10, Lsm11, Lsm12, Lsm14b, Lsm2, Lsm3, Lsm4, Lsm6,
Lsm7, Lsmem1, Lsr, Ltbp4, Ltbr, Lto1, Luc7l1, Luc7l2, Luc7l3, Lurap1l, Lyc2, Lyn, Lynx1, Lypla1, Lyplal1, Lyrm1, Lyrm2, Lyrm4, Lyrm7, Lyset, Lysmd1, Lysmd2, Lysmd3, Lysmd4, Lztr1,
Lzts2, Lzts3, Maco1, Macrod1, Mad1l1, Mad2l1, Mad2l2, Maea, Maf, Maf1, Mafa, Mafb, Maff, Maged1, Mageh1, Magi3, Magoh, Magohb, Magt1, Mak16, Mal, Malsu1, Malt1, Maml1, Man1a1,
Man1a2, Man1b1, Man2a1, Man2b2, Man2c1, Manbal, Maob, Map10, Map1lc3a, Map1lc3b, Map2k2, Map2k5, Map2k6, Map2k7, Map3k10, Map3k11, Map3k13, Map3k2, Map3k21, Map3k3, Map3k4, Map3k5, Map3k8, Map3k9, Map4,
Map4k1, Map4k2, Map4k3, Map4k4, Map4k5, Map7, Map7d1, Map9, Mapda, Mapk1, Mapk10, Mapk14, Mapk1ip1l, Mapk3, Mapk8, Mapk8ip1, Mapk8ip3, Mapkap1, Mapkapk2, Mapkapk3, Mapkapk5, Mapkbp1, Mapre1, Mapt, Marchf2,
Marchf5, Marchf6, Marchf7, Marchf8, Marcks, Marcksl1, Mark1, Mark3, Marveld1, Marveld2, Masp1, Masp2, Mast3, Mast4, Mat1a, Mat2a, Mat2b, Matn3, Matr3, Mau2, Mavs, Max, Maz, Mb21d2, Mbd2,
Mbd6, Mbip, Mbl1, Mblac2, Mbnl1, Mbnl2, Mboat2, Mbp, Mbtps1, Mccc1, Mcee, Mcfd2, Mcm10, Mcm3ap, Mcm4, Mcm7, Mcm8, Mcmbp, Mcoln1, Mcrs1, Mcu, Mcur1, Mdfic, Mdh1, Mdh1b,
Mdh2, Mdm4, Mdn1, Me1, Me2, Mea1, Mecr, Med1, Med12, Med12l, Med14, Med15, Med16, Med17, Med18, Med20, Med21, Med23, Med24, Med25, Med27, Med28, Med31, Med4, Med6,
Mef2b, Megf8, Megf9, Meig1, Meiob, Meis1, Meis3, Melk, Men1, Mertk, Mest, Metap1, Metap1d, Metap2, Mettl14, Mettl18, Mettl21a, Mettl23, Mettl27, Mettl5, Mettl9, Mex3a, Mex3b, Mex3c, Mfap3,
Mfng, Mfsd1, Mfsd11, Mfsd13b, Mfsd14a, Mfsd2a, Mfsd6, Mfsd6l, Mfsd8, Mgat1, Mgat2, Mgat4a, Mgat4b, Mgat4e, Mgme1, Mgmt, Mgrn1, Mgst1, Mia2, Mib1, Mib2, Mical2, Micos13, Micu2, Micu3,
Mid1ip1, Mideas, Midn, Mief1, Mief2, Mier1, Mier2, Mier3, Mif4gd, Mims1, Mims2, Mindy2, Mindy4, Mink1, Minpp1, Mios, Mis18a, Miso1, Mitf, Mix23, Mk1, Mkks, Mkln1, Mknk1, Mknk2,
Mkrn1, Mkrn2, Mlec, Mlf2, Mlh1, Mlh3, Mllt1, Mllt6, Mlxip, Mmab, Mmachc, Mmp14, Mmp15, Mmp19, Mms19, Mms22l, Mn1, Mns1, Mnt, Moap1, Mob1a, Mob1b, Mob3a, Mob4, Mocos,
Mocs1, Mocs2, Mocs3, Mon1a, Mon1b, Mon2, Morc2, Morc3, Morf4l1, Morn1, Morn2, Mospd2, Mospd3, Mov10, Mpc1, Mpc2, Mpdu1, Mpg, Mphosph10, Mphosph8, Mpi, Mplkip, Mpnd, Mpp3, Mppe1,
Mpped2, Mprip, Mpst, Mpv17, Mpv17l, Mpv17l2, Mpzl2, Mpzl3, Mre11, Mreg, Mrfap1, Mroh1, Mrpl1, Mrpl10, Mrpl11, Mrpl12, Mrpl13, Mrpl14, Mrpl15, Mrpl17, Mrpl18, Mrpl19, Mrpl2, Mrpl20, Mrpl21

Transcription factor: Nr1h4 (nuclear receptor subfamily 1, group H, member 4)
